Organism: Homo sapiens
Source: Harmonizome dataset CTD Gene-Chemical Interactions
Set type: chemical
Association: gene-chemical associations by manual literature curation
Measurement: association by literature curation

Genes (18):
AKT1, BCL2, BID, CASP3, CASP9, CYCS, EP300, IL1B, MAPK1, MAPK3, MMP7, PARP1, PIK3R1, PTK2, RELA, SRC, TNF, VCAM1

Set: garcinol
A monoterpenoid that has formula C38H50O6. (Chemical Entities of Biological Interest Ontology, CHEBI_5276)
Link: http://ctdbase.org/detail.go?type=chem&acc=C054597
